# 18959789-Table6

Organism: Homo sapiens
Source: Harmonizome dataset GeneSigDB Published Gene Signatures
Set type: PubMedID
Association: gene-PubMedID associations by PubMedID of publication reporting gene signature
Measurement: association by data aggregation

Genes (10):
- FBXO22 (F-box protein 22)
- FGR (FGR proto-oncogene, Src family tyrosine kinase)
- HSF4 (heat shock transcription factor 4)
- KLF6 (KLF transcription factor 6)
- NRXN2 (neurexin 2)
- OAS2 (2'-5'-oligoadenylate synthetase 2)
- PHKA2 (phosphorylase kinase regulatory subunit alpha 2)
- PTTG1 (PTTG1 regulator of sister chromatid separation, securin)
- RNF34 (ring finger protein 34)
- SEC61A1 (SEC61 translocon subunit alpha 1)

Study: PMID:18959789
Link: http://genesigdb.org/genesigdb/signaturedetail.jsp?signatureId=18959789-Table6
